Relations of Homo sapiens NFIL3 in curated interaction databases, through Pathway Commons

NFIL3 interacts with AMOTL2 (IntAct/BioGRID) [PMID 21516116, 25416956, 32296183]; ATF1 (BIND/IntAct/BioGRID) [PMID 12805554, 20102225, 28514442]; ATF2 (BIND) [PMID 15546613]; BATF (BIND/IntAct/BioGRID) [PMID 12805554, 23661758]; BATF3 (BIND) [PMID 12805554]; BHLHE40 (IntAct) [PMID 23555304]; CBX8 (IntAct/BioGRID) [PMID 21282530]; CEBPG (BIND) [PMID 12805554]; CFTR (IntAct) [PMID 35156780]; COP1 (IntAct/BioGRID) [PMID 28514442, 33961781, 37689310]; CREB1 (BIND/IntAct/BioGRID) [PMID 12805554, 20102225, 25609649, 28514442]; CREB3 (BIND/IntAct/HPRD) [PMID 12805554, 20102225]; CREB3L1 (BIND) [PMID 12805554]; CREB3L3 (BIND/IntAct) [PMID 12805554, 20102225]; CREM (BIND) [PMID 12805554]; DDIT3 (BIND/IntAct/BioGRID) [PMID 12805554, 20102225, 23661758]; DELEC1 (BioGRID) [PMID 23555304]; DNMT3L (BioGRID) [PMID 24952347]; DR1 (BioGRID/HPRD) [PMID 8836190]; E2F1 (BIND) [PMID 11799067]; E2F4 (BIND) [PMID 11799067, 15525513, 15782160]; FHL1 (IntAct/BioGRID) [PMID 23414517]; FUCA2 (BioGRID) [PMID 33961781]; GMCL1 (IntAct/BioGRID) [PMID 32296183]; H4C1 (BioGRID) [PMID 30804502].
NFIL3 interacts with H4C11 (BioGRID) [PMID 30804502]; H4C12 (BioGRID) [PMID 30804502]; H4C13 (BioGRID) [PMID 30804502]; H4C14 (BioGRID) [PMID 30804502]; H4C15 (BioGRID) [PMID 30804502]; H4C16 (BioGRID) [PMID 30804502]; H4C2 (BioGRID) [PMID 30804502]; H4C3 (BioGRID) [PMID 30804502]; H4C4 (BioGRID) [PMID 30804502]; H4C5 (BioGRID) [PMID 30804502]; H4C6 (BioGRID) [PMID 30804502]; H4C8 (BioGRID) [PMID 30804502]; H4C9 (BioGRID) [PMID 30804502]; HLF (IntAct) [PMID 23661758]; HSF2BP (IntAct/BioGRID) [PMID 32296183]; IL3 (IntAct) [PMID 7565758]; JUN (BIND) [PMID 15546613]; MAFF (IntAct/BioGRID) [PMID 23661758]; MAFG (IntAct/BioGRID) [PMID 23661758]; MCM9 (BioGRID) [PMID 26300262, 26870752]; MECP2 (BIND) [PMID 14633992]; MYC (IntAct) [PMID 21150319]; NCOR1 (BIND) [PMID 15729358]; NCOR2 (BIND) [PMID 15729358]; NIPBL (BioGRID) [PMID 31010829].
NFIL3 interacts with ORC1 (BioGRID) [PMID 31160578]; PDE9A (IntAct/BioGRID) [PMID 32296183]; PDS5B (BioGRID) [PMID 31010829]; PIAS2 (BIND) [PMID 15580267]; PIH1D2 (IntAct/BioGRID) [PMID 32296183]; POLR2A (BIND) [PMID 15899964]; RBL2 (BIND) [PMID 15525513]; RINT1 (IntAct/BioGRID) [PMID 32296183]; SNX8 (BioGRID) [PMID 33961781]; STK40 (IntAct/BioGRID) [PMID 28514442, 33961781]; TAF1 (BIND) [PMID 15899964]; TRAF2 (IntAct/BioGRID) [PMID 25416956]; TRAF3 (IntAct) [PMID 34591642]; VIRMA (BioGRID) [PMID 29507755]; ZRANB1 (BioGRID) [PMID 35944360].
NFIL3 is in a complex with ATF1 (IntAct) [PMID 1655749, 12871976, 14681455, 20102225, 23661758, 28186491]; BATF (IntAct) [PMID 14681455, 23661758, 28186491].